REST_H1-hESC_hg19_2
Homo sapiens, Harmonizome dataset ENCODE Transcription Factor Binding Site Profiles

Set type: transcription factor binding site profile
Association: gene-transcription factor binding site profile associations by binding of transcription factor near transcription start site of gene in cell line
Measurement: transcription factor DNA-binding by ChIP-seq

Genes (2107):
RPL38, LOC148709, GCOM1, QSOX2, ZNF830, GSTZ1, DDX11L2, CCT6B, ETS2, WDR17, ZNF124, LOC100507250, RPL37A, H4C16, MUTYH, GPR78, NANOG, FMN2, FAM217B, FAM13A, NOP58, CES3, LMX1A, PSMG4, SRPK1,
ANKRD20A3P, PTPN18, RPL18A, MIR1292, UNC5B, BSN, RAPGEFL1, XKR7, SNORA50C, RELL2, RGS17, TIMM23, ARSA, PRSS50, FERD3L, DVL3, OSGIN2, WDR35, RAI14, SLC16A13, NUDT15, VTI1A, ITGB3BP, MORN2, MIR4426,
LOC728752, GUCA1A, WRAP53, CLVS2, LGR5, KIAA0753, WWP2, PATL2, MCEE, GFAP, TMEM196, ANP32E, DNAAF8, RTEL1-TNFRSF6B, ZNF768, PCDHGA4, TEX19, SLC39A6, TNFRSF21, ZNF282, CNTNAP5, HAUS6, SENP7, CNGA3, DGCR8,
AGTRAP, AP3B2, LOC100506023, P2RX6, H3C6, ACSL6, L1CAM, LARGE2, SNORD54, VTRNA1-1, H3-3B, CAVIN1, RUNDC3A, HTT, CACNA2D1, H2AC18, ACTA1, MARCHF11, RGS7, PHIP, RBM12, MBP, P2RX5, GABARAPL2, ZIC2,
FIGN, DBI, PPME1, PPM1E, SUMF1, GGT8P, KLK7, GPHRA, CNOT9, SRP9, ZNF227, FANCD2, COL5A3, REPIN1, EMC6, CER1, TOB1, CIZ1, PLD2, STRADB, PSMD8, C8orf82, H2BC8, KDM6A, SAP30,
H4C13, ABHD5, PPP4R3A, BRICD5, DPY19L2P2, PCSK9, HPCAL4, ATP5F1D, RTN2, PDHB, KCNS2, RNU12, TVP23C, SHISAL1, RPL13, ZBTB5, FBXL19-AS1, IL17F, TIMM22, HMGN2, H2AC19, MRPL45, RACK1, PTPRN, MTHFD2,
H3C2, TMEM169, H2AC13, STYXL1, RPS25, PDGFRB, OAS3, RPS3, PTGIS, AKAP12, RPL10, IL9, NTSR1, EEF2, MIR3529, SACK1D, GABBR2, LY6K, SLITRK1, FBRSL1, PRKAR1A, SNORA57, RHOT2, CYP1B1, GPATCH2L,
METTL24, TMEM132E-DT, YWHAE, ENOX1, CALB1, CLRN1, FASTKD5, CASC3, CHD2, H2BC13, H4C12, LZIC, PLBD2, ZNF767P, TAF15, HSP90AB2P, ZKSCAN1, KCNMA1, PLA2G12B, ELMO3, NUCLEOLIN, B4GALT7, BABAM2, NPAS4, FAM225A,
ETNK2, POLR2A, SLC1A5, PIK3R5, HNRNPA1, MIR1287, HS3ST2, FGF7P6, PCSK2, PPARGC1A, GDF5, FBXO5, EIF2AK2, SCAP, JAK1, NXPH1, HPCA, DAB1, PI4K2A, STAT6, RNF222, TTLL11, HADHB, CNTNAP2, H2BC4,
TUBB2A, GNG4, DDX11, MYO9B, WASH3P, PITX3, CLDND1, CITED2, CACNG7, TMEM229A, RHBDL3, RAB39A, HPS4, COX10, KIFC3, YTHDF1, ISCU, TRAPPC4, MRPL39, FKTN, ISCA1, CFAP65, ABCB6, ZNF280C, VPS4B,
DPP10, RAB34, SNHG4, NTNG1, DDX25, CELF4, RBBP8NL, MIR526A2, MORC2, EXT1, DRG2, RIPK4, AGPAT5, H3-3A, ZFPL1, RPS2, NUDT3, TXNL4B, OSTM1, FAM78B, RMST, HSPA1L, HEXIM2, MANEAL, GPHN,
TMEM187, AKT1, ZSCAN5A, BFAR, CCDC107, BMPR2, SMPD3, OGFOD3, HS3ST1, ARR3, S100A10, PTPRR, MIR124-3, CRMP1, PCDHGA10, TRMU, MIR516B2, PTGES3, SNORA44, SNORD88B, GLUL, NAPRT, SLC38A6, ADCYAP1, UQCC2,
ZSWIM6, MAPK8IP1, ITIH1, SYF2, OPTC, CLHC1, SLC4A9, APMAP, PCDHA8, ST8SIA2, RPS10, RPS23, H4C4, MIR4803, FAM138F, SLCO1C1, POLR1H, INSRR, TP53, SLC38A2, ST13P4, SLX1B, PEX5L, FGFBP3, MIR1253,
SMA4, OTUB1, CDCA5, TRPC7, CBX5, EEF1AKMT3, HHATL, MIR7-3HG, DPYSL2, MIR184, LOC200726, ZNF664, KLHL21, PNMA8B, RPL5, PGAM2, TNFRSF14, TMEM242, VAX2, SGMS1, NPDC1, XPO1, SLC15A4, TMED2, MBD6,
KRT10, IL16, MIR3153, H2AC15, NRXN1, USP51, PTMA, ZDHHC6, RCC1, NR6A1, GEMIN7, ZNF630, TEAD2, ALDH6A1, PYY2, HES3, INTS6, SEPTIN7, FOXJ3, RBM45, C19orf73, CACNG2, LSR, DHX38, ARPC5L,
DCAF13, ZC3H7A, CEP15, CPZ, NDUFB1, PKD1, GRM2, H1-5, TMEM181, C5, MRPL1, MAPK11, GPN2, CHCHD4, SNHG5, LOC100128164, HCFC1, CSDC2, ABHD6, MOSMO, CEMP1, QTRT1, SNHG1, CTXN2, CDKN2B,
UVSSA, HAUS7, UCHL1, CDK5R1, NAA40, LINC00273, GPR3, CALHM6, EFCAB13, IL17RB, GPIHBP1, SNORD105, GPR6, PTEN, PAICS, DDI1, ANKS3, ZNF10, IL4I1, NAT14, ZFAND5, ROBO3, APOBEC3B, ZNF737, ACTB,
COL11A1, ARRB1, MIR3175, ATP6V1B2, CRYZL1, ITGA3, CATSPERZ, MTNR1B, DNAJC9, HTR5A, KRTAP5-1, RSRC2, MOXD2P, KRR1, SYNJ1, MIR7-2, SLC5A4, GIPC1, SNORA78, CCNB2, RNF19B, HSPD1, UQCC6, CD1B, MIR4516,
SRSF3, RPS10-NUDT3, PJA2, RNU11, MYO1A, LOC100134368, USE1, CZIB, ITPR3, PTPRT, SPAG9, PHYHIPL, ELF3, CYP2B6, HOMEZ, GPS2, GUSBP2, NAA38, AGRP, ZNF664-RFLNA, PIERCE1, MGAT5B, SSTR5, NMNAT2, MIR1179,
ZNF296, HNRNPD, SCNM1, RPP30, ZNF408, RBM39, RSRP1, GRN, ZMYM1, LOC93432, CKS2, FNDC1, ZNF675, PDE6D, CNOT11, ANKRD20A2P, E2F8, DUSP6, TAF1, WDR59, YWHAG, P2RX5-TAX1BP3, MAX, SFTPA1, NPM1,
DPP8, EGFEM1P, SLC25A21, MATCAP1, GPHRB, MALAT1, MMP11, DNAJB11, MMP9, EIF3B, SNX1, KCNV1, COL1A2, MIR128-1, MIR3675, ELAVL2, NUP62, ZSWIM1, JUN, GABPB1-IT1, SYT13, MIR3687-1, VSIG10L, DTX1, PCID2,
TMEM43, RPS11, GLS2, TVP23C-CDRT4, SVOP, MDH2, TMEM238, DCAF10, ST8SIA5, GRID1, FOXN4, XKR4, MIR3193, PENK, SH3PXD2B, CCNI, SMCR8, COQ2, H2BC18, NELFA, REST, ANKHD1-EIF4EBP3, ID1, BSN-DT, ST3GAL4,
GOLGA2, RYR2, ZSWIM5, MPHOSPH10, SOD2, CLDN7, CAMK2N2, SLC35F4, POLR3D, BTBD10, KCNH8, ADORA1, UQCRC1, UBE2D4, CA14, PLEKHH3, TCERG1L, H4C8, LINC01551, WDR20, SINHCAF, NPPA, RIC8A, MIR20A, PAX5,
RPL23A, ECE2, OR1E1, PARG, OAZ1, PCLAF, AVPR1A, FREM3, SLC68A1, DIRAS1, HSPA6, RPS16, EPAS1, E2F3, FAM74A1, H2AC6, EEF1A1, CKMT1B, SNORD35B, RANGAP1, DIDO1, MYO1D, AMER3, SLC7A14, MIR3656,
ACTR5, EXOSC1, SNTG1, MT1IP, PPIL3, RSPH10B, MRPL11, C6orf62, ASB6, EFNB1, MIR512-2, SLC25A32, ACAN, LOX, SLC43A1, ZNF326, DKK2, IRX3, INSM2, DLG2, KIAA1210, RAMP2, H4C14, KIAA0319L, NCOA7,
ZDHHC22, MTG1, HSPE1, H2BP1, DMRTB1, RPL29, RNF213, SCARA3, PAXBP1-AS1, METTL25, SCHIP1, APLP1, CASKIN2, PRUNE2, ZSCAN29, XPR1, H2AC8, SAMD14, ZNF579, SMARCB1, SNORD2, PIPOX, PPP1R8, PCDHA12, CUZD1,
MEF2D, KCNC1, TRIM9, CCDC92, CDK19, PANK1, GALNT13, PSD, EIF4E2, TTC16, H2AC4, UQCC4, PCDHA6, CCDC25, NHERF1, LAP3, SYT5, ARHGAP44, MYT1L, SNORA48, SNORA7A, MRPS10, HNRNPA3, ATP5MF, MED22,
MIR9-1, NELFB, SNORD36B, FAM234B, PCDHGA1, CDH23, ADGRB3, NDNF, MIR4647, LRIT2, GUSBP15, MAD2L1, GMPS, ITPKB, H2BC15, VIP, PNMA2, MRPS2, ZBTB48, AIF1L, ELP2, NDUFAF3, SLC38A12, TCERG1, SNORD55,
BPIFA4P, FDXR, UBB, GNPAT, ORM2, C1QTNF3, GRWD1, KTI12, GLTP, IRX5, RARS1, TRIM4, TMEM61, BEX1, MED28, OLFM1, B3GNT5, C1orf220, GAL3ST2, PTPN14, MYPOP, ADO, TBX18, KCNB1, IL11,
PRTG, BET1L, CHDH, CLRN1-AS1, KRT86, WASF2, H3C14, RPL15, H2AC14, MCL1, EBPL, ATPSCKMT, ATP6V0A1, SCRT1, NOL7, LINC00207, OMG, CFAP299, IRF9, BSX, CCDC88A, TAOK3, KRTAP4-5, SETD5, PACRG,
NSD2, LENG8, STX8, GAD2, BBS7, C2CD3, EIF2D, HBA2, POMT2, TRPV1, RPS27A, GPR20, ATP5MF-PTCD1, SNORD60, HES2, CYP4F35P, TSPAN4, LAMB3, DKFZP434J0226, TMEM183A, DRD3, ZFP30, DPY19L2, SNORA71D, POLR3A,
GNAO1, DCAF8, RIMS2, H4C15, CCNC, MIR132, DERL1, STAG3L1, IFIH1, MAT2A, PDE2A, PAQR4, MIR425, EIF4A3, CPLX2, APBB1, RIMKLA, LOC284080, PI15, KCNIP2, KRT71, CD24, PCSK1N, MAP1B, GABRA1,
GABPB1, ZNF846, NALF1, STMN2, STYX, SLC25A3, FOS, H3P6, CSRP3, TUBGCP4, SEMA6C, CHPF, SLC35F1, PKP2, ADAM15, HDAC3, SNORD95, RTEL1, RFX4, GRIN2A, MYO7A, PROM1, NDUFA5, CHRAC1, ULK3,
SERPINA3, SNORD105B, U2SURP, FAM225B, H2BC11, RAB41, PPM1D, AZIN1, ST8SIA3, PPAT, CPNE9, SNHG3, SLC25A13, TMEM121B, SNORD12C, TMED4, MINDY1, FBXO43, CIDECP1, POU4F3, HEXIM1, GLI4, SLC3A2, LRRC30, GPR135,
SART3, SNORD75, ABHD2, ZCCHC4, PPP4R3B, CHRNA2, UNC80, NCOA5, SNHG9, CMAS, FLJ13224, SLC12A5, DHX9, NFATC2IP, MIR663A, ELAVL3, MIR938, ZNF724, NOP56, NTSR2, C2CD4C, TUBB4B, LMNB1, HAUS8, GRPEL1,
TUBGCP5, TNKS, SCAMP4, HSPA7, WDR36, DPP3, TUSC2, PSMB7, RIPK2, TMEM131L, PCDHGA3, UNC13A, SRSF7, CPLX3, OR1I1, RMI1, SCRN1, CHRNA4, NOTCH2NLA, ATP6V1D, FLJ36777, RARRES2, SNORD58A, ZNF671, FLJ42627,
GADD45A, C16orf78, CA10, GGNBP2, SEPHS1, QPRT, NAT8B, GUSBP4, CBLN4, NUP35, KLC1, TXNDC17, PCDHA5, ZNF91, MICU1, BEX2, TAF6, TMEM145, HCN1, CPNE8, SOX4, DDIT3, CCK, GLRA1, ZNF197,
MTCL3, H1-10, ZNHIT3, ZSCAN4, ADPRS, NPPA-AS1, PRXL2B, TIGD1, BRINP1, SEC16A, TPP2, H3C15, LRRC37A3, RPL36, MIR19A, ANKRD13B, OAS1, MIR1257, THBS1, CSH2, SNRPG, ANKS1B, PABPC1, ZNF286A, FSTL4,
ZNF274, CASD1, SPDL1, RPL18, NIF3L1, AMD1, DKK3, BEND3, KLHL20, EIF5A, ZDHHC16, MIR133B, NABP1, DAPK3, SEZ6L2, MMP17, POGLUT1, BOLA2, PCBP2, SNORA61, CEMIP2, BGN, BOLA2B, KLHL35, GNPDA2,
TMEM101, SEC62, FKBP10, CACNG3, GOT1, EFHB, ABCC8, MIR4651, RPL17-C18orf32, CDC42EP2, NXF1, STMN3, RPL13A, H2BC9, GABRB3, SNORA70, UTP23, DUT, RIC3, ACVR1C, FAM138E, MTF2, HFM1, ASPHD1, BATF2,
JAKMIP1, ZNF253, IL6, EXOSC5, SYNPR, GEMIN8P4, ASPSCR1, SRSF2, PBX3, MAPK1IP1L, POU3F1, LOC400940, ZNF35, LRCH1, CHAT, KRTAP4-7, HTT-AS, MIR191, ALPP, CACNA1B, ATG2A, RNPS1, CBX3, TAGLN, LHFPL4,
EPHA10, EEF1G, XPNPEP2, NME1-NME2, TTC39B, LRFN2, H2AZ1, NUP54, H3C11, NABP2, SLC23A3, RPL7L1, H1-2, C2CD4A, BBC3, POLR2L, OR2Z1, RPS26, CCNL1, CRYGB, H2AC11, CLEC10A, H2BC5, EIF2S1, RPLP1,
C3orf52, SIRT7, B9D1, AVPR1B, CDKAL1, KIF18B, PHF21B, VGF, GRM5, MGAT2, RASL11A, C19orf48P, LTBP3, PECR, INTS2, AMOTL2, KRT17, POLDIP3, PRG3, PEAR1, CBLN1, SNORD58B, SNORD104, HNRNPA1P10, SEC14L5,
STEAP1, ACE, GH2, COPZ1, NLRP6, PCDHGA6, RPL31, LDHB, ALK, ATF7IP2, CNDP2, CDX2, FBXO44, ZDHHC8BP, CRYBA2, FGF7P3, TMEM179, SNORA16A, ZNF625, CHGA, MIR636, VEZF1, DDX5, XBP1, NRBP1,
NAP1L1, NKX1-2, PCDHA11, SNORD46, INKA1, LOC100289361, TRAK2, RPL32, CRELD2, SRA1, HSP90AA1, CPNE1, GPR35, MID1, LBX2, RPL24, CNRIP1, ARMC5, RPS6KA6, RPL41, OGA, PDGFA, NT5E, SLC7A10, ELOB,
SAMHD1, GRIA2, CKM, H3C8, PAPSS2, ATAD3B, CDK11A, MIR3648-1, TMEM198, ALPG, PIRT, ENOPH1, MIR575, CTNNB1, CDC5L, ROCK1, HSBP1, RPS8, FBXO2, NFATC2, MRS2, HEXD, SERBP1, MIR320A, VPS9D1,
H4C9, SNORD43, MPPED2, HNRNPK, TUT1, LMNA, CNPY4, ZNF750, NPPC, LYPLA2, APLN, PCSK1, H2AC21, NOA1, ROPN1L, NTPCR, RNF14, GCAT, TSC1, EPHA4, ASCL4, SLC39A9, DIABLO, GLRA2, RPL6,
ACAD8, PCDHA4, TKT, LRSAM1, ZNF519, PCDHA1, EMP1, ANXA6, LOC100131691, SNORD28, PPM1L, IFT122, POLR2J3, RNF123, RASSF5, CADPS, REXO1, NPC1, FBLL1, RMDN3, KNTC1, LOC154449, GUCY2EP, ZDHHC13, TOP3A,
CALM2, PSMC2, PDS5B, ADAP1, TEX9, DRD2, GPR158, TMEM267, ESRP2, GRIN1, ZBTB4, INHBB, OTOP3, UNC13D, LIN52, CHEK1, TMEM183BP, ASIC1, TMTC1, USF1, UBALD1, ACYP1, ZC3H6, ZNF625-ZNF20, MAN2C1,
NRSN1, DNER, RGL4, PBLD, GNAI2, H3C13, TNFRSF10D, NMNAT1, SYT4, H2AX, SPCS3, WTAP, ZMYND11, ERH, DLX5, NFE2L2, SPEN, PODXL2, AMACR, PTPRN2, AHNAK, P2RX7, TAF5, MIR3616, SLC35B1,
SCARF1, DNAAF6, RYR1, PREP, BEGAIN, RPS3A, MESP2, CRY2, SLX1B-SULT1A4, TUT7, ALKBH6, SF3B3, OTOAP1, PMS2P2, SPEN-AS1, NR2F1, DDX11L10, DNAJC9-AS1, PPFIA3, CAMKV, CRB2, KMT2E, LRRK1, SEC61B, PCDHA2,
THEM6, MITD1, RAB6A, ALG3, CDK5RAP1, SPATA2, AGO1, H2BC6, KRT33A, RPS27, MGA, CACNG4, HNF1A, TAOK2, VIL1, TMEM74B, TRA2A, SPATA32, TUG1, PRDX6, ARRDC1, ACTG1, RPL4, PRRT2, GABRG2,
CSKMT, ID2, GDAP1L1, CPLX1, TMEM151B, STXBP5L, MIR4523, LHX1, FBXL15, NMBR, EXOC3, GPR26, ONECUT2, ZNF655, RPSA, DHPS, LAMP5, DHX57, SPR, TRAF7, USP30, TNNI3, TBC1D30, FASTK, GUSBP3,
FAM74A3, PMAIP1, EXOSC10, RPS7, ZNF644, PCDH12, MIR212, RPL10A, ARHGAP1, OOEP, RPL34, MRFAP1, MIR219A2, ARL6IP1, GDF6, DISP2, FAM74A4, BRSK2, HRH3, SLFNL1, MIR4658, H2BC21, ORM1, TAAR5, GPRC5A,
SLC1A1, DISP3, SNORD49B, MAPK8IP2, H2BC10, PLEC, KCTD14, MEIG1, AFMID, KCNN3, PLEKHF1, SOX2, FLJ44511, MEFV, UCN, POR, CELF3, TNFAIP2, HNRNPH3, LIN28A, STAG3L3, VSX1, CATIP, TK1, LAMA1,
PTPRO, FAM53C, PCDH8, C3orf80, ADAT3, URGCP, DRC8, H4C5, SCN3B, EIF1AX, ADARB2-AS1, PRDM11, RPL8, RPS19, CDK11B, ACTN3, VRTN, SNORD74, BKGD, NTN1, TARS1, LYSMD1, SERF2, ELL3, SLC9A1,
MYO1E, HDAC6, MYNN, SPINT3, NDUFAF1, CTPS1, TALDO1, NYAP2, TAOK1, RPL11, ZNF92, MUL1, BCDIN3D, SDE2, GNAT2, SCN1A, SKOR1, RPS4X, ABHD17B, INO80D, H2BC12, FMO4, KLHL7, TOX3, CEP95,
SST, WASH7P, CADM1, PRKN, ZBTB26, RBKS, OR52W1, MIR1224, C9orf163, TMA16, FCRLB, RAVER1, APOL4, AMER2, PHF14, TMEM126B, TNFRSF6B, TRAPPC14, GGT3P, PCDHGA5, TPSG1, MORC3, ZNF844, HNRNPDL, CLDN4,
FGF12, TNIP2, MIR4449, EXOC3-AS1, SNORD50B, PGK1, TTC9B, LOC643387, APC2, BDNF, PRUNE1, SLC12A8, LHX3, SLX1A-SULT1A3, GSX1, KCTD10, RESP18, EML2, SCG3, H4C3, HCN2, ATXN7L2, SNORD45C, GTF2A1, TFRC,
ZNF423, PCDHA10, ARVCF, GRM1, OSER1, RPS6, SH3BP4, GAD1, RMRP, CCNT2, TOPORS, MST1P2, SYT14, SLC16A9, MAT2B, MST1, CLIC3, FAM138B, SUV39H2, RECQL4, ZNF738, NKIRAS1, ENPP1, ATP1A3, SORCS1,
SDHAF1, SNRPB2, KRABD1, H2AC16, PRSS36, VSTM2A, GPC5, FOXI2, ANKHD1, SEZ6, TOR1AIP1, POLR2J, TBC1D31, OS9, INTS4P1, SCAMP5, CCDC59, CYP4F29P, DALRD3, CYP27C1, SEC11C, RPL13AP5, MT1DP, LRRC14, GFM1,
PCNA-AS1, IL18BP, LOC100131496, ZBTB10, MIR1323, MEIS3P1, LOC151174, EIF4A1, AS3MT, HCRTR2, SYN1, SFTPA2, SNORA26, MYZAP, BICDL1, C1QTNF3-AMACR, HCN3, SMIM11, MMP24, VCL, TARDBP, LRTM3, LINC00485, ALG12, RPL39,
UBOX5, SRSF6, IP6K1, MBD4, HES1, EPC2, RPS20, TOE1, CPNE3, SMNDC1, POLR2B, PCDHA13, FAH, SNORD50A, NIBAN1, SCRT2, HBA1, TSPOAP1, ATP1A1, CABP1, PDZD2, CREG2, RBPJ, ELOVL2, MGARP,
TBCCD1, STX6, SYDE1, MIR4266, GOLGA7B, CSTPP1, IGDCC4, KLLN, PCIF1, TPRX1, C2orf76, H4C1, PCDHA3, UBE3B, NPM2, LIPG, GDAP1, EDEM1, MIR124-2, CYCS, COG4, UBE2S, ARHGEF19, LOC285484, KCNH7,
CSPG5, RPS14, PLA2G4C, SLC5A1, SNORD16, FARSA, PRLHR, P4HA3, ANK1, SYT6, CPSF2, POU4F2, CELSR3, KRTAP4-9, DARS1, MIR3912, HEATR5A, PPP6R1, NEFH, SPIRE2, LRP12, SERPINC1, GJA10, GMPPA, MIR18A,
MAGEA5P, AP1S2, WBP4, PARD6A, GNAO1-AS1, APOB, RIMS1, SNORD18A, ARSG, GALNT9, FUS, UBE2M, CABYR, METTL1, SCUBE1, TJP2, OLFM3, NPTXR, PRMT8, MIR1282, ZNF367, DNMT3A, CYP26A1, MIR3184, ADD2,
GLIPR2, SNORD29, H2AC12, PDZD8, SOCS1, GUCY1A2, ERVK13-1, H3C7, NALF2, MIR7-3, PHYH, FAM226B, SLC17A6, TUBB3, MIR3143, HDDC3, LINC00240, NIM1K, PAPSS1, TIGD3, FABP5, SARM1, SNORD44, MNAT1, LRP6,
NMS, OSGIN1, AGPAT4, ID4, SAMTOR, FXYD6-FXYD2, CCND1, CKMT1A, CD44, FSAF1, LETMD1, SBF2, GRAMD1A, ABCD4, RAB3C, ITSN1, GC, H2BC14, KDM2B, ZBTB37, GRIK2, SNORD25, RTL8A, RPL17, ZNFX1,
NBEA, FAM43B, H1-4, RPL28, DMKN, TRMT112, TRUB1, FGF18, ADAMTS19, FGD2, GLP1R, CCDC6, LATS1, LRP4, ZNF688, ART4, TPH2, H2AC20, H2BC17, RSPH10B2, RAB28, TAF1D, SNAI1, SNAP25, OR1E2,
CHGB, PUS3, MKI67, KMT2A, KCNC2, FAM24A, NOTUM, STBD1, RPL22L1, TRIM67, TCTN1, OGDHL, GSAP, SLC35G2, MIR129-2, VTRNA1-3, GAS5, MATR3, VDR, VWC2L, LOC100240734, TXNDC15, PSPN, LRRC24, MAL2,
RPL36AL, SLC5A5, FAM226A, HSPE1-MOB4, CKMT2, DDX56, ZNF692, NCDN, ZNF286B, NASP, SIX6, ZNF746, CASC15, ACD, ECSIT, SNORD26, H1-10-AS1, SMPDL3A, DNM1, CTNNA2, IL10RB, PLPPR4, DDX39B, HOOK1, PLPP3,
THYN1, C9orf85, MRPL30, GAREM2, RPL7A, INTS4P2, PTRH1, CDH22, SPHK2, ANXA5, CRTC1, SND1-IT1, BARHL1, NME1, BDKRB2, JAKMIP2, MIR3178, H4C6, APOL2, SNHG12, GCLC, UBE2D1, TSEN54, FGF14-IT1, FSTL5,
GJC3, CLDN23, PCF11, SV2B, SLC6A5, POLR2J4, SLC4A1, MIR148A, SAP30L, H2AZ2, SAR1B, RAB20, SNORD101, APLP2, ZNF566, ICE1, CEMIP, INA, FXYD6, NRIP1, EZR, IL2RB, MARCHF4, LOC256880, RPL35,
SCRIB, MIR3615, KCNH4, GJD2, WDR74, SEZ6L, GABRD, SNORD45A, TLE4, NEUROD4, LGI4, OR10A4, KCNK3, TNNT2, RPS12, NSRP1, CRYGD, HNRNPC, FGF11, TEDC2, HAPSTR1, SLC9A7P1, HNRNPH1, ANKRD20A4P, RPL12,
VSTM2L, MOV10, MADD, NUFIP2, TTBK2, CPNE4, MIR3131, SNORD27, PCLO, RPH3A, PDCD4, RPLP0, CRH, ANKRD37, HSP90AB1, PCDHA7, DNTTIP2, PRDX5, TMEM39A, WASH2P, CBLB, CARTPT, ARID3B, GOT1L1, LOC100505478,
CLVS1, TIMM44, RAB11FIP4, NSG2, CSNK1G3, SNORD15A, CYB5R4, TEX30, TOB2, GDF10, LOC729911, SRRM3, ZSWIM8, SNRNP27, ASF1A, JKAMP, CUL4A, RNF13, SCG2, FAM161B, EIF4A2, SLX1A, HIF1A, VASP, L3HYPDH,
YIF1A, MIR219B, SNORD49A, SLC26A4, EXOSC3, SYNDIG1L, TBL1X, PRDX1, SMC3, ACTL6B, SNORD68, COQ6, KPTN, ZSCAN31, SCD, MRPL57, ALG2, COL5A2, RIPOR3, GLRA3, SNORD12B, TAX1BP3, H2BC20P, LOC100288181, BTBD17,
ZFAS1, SNORA6, CHKA, PIGH, BPESC1, IDUA, GRM4, ZWILCH, IFIT1B, GFI1B, RPL3, MRPS30, MFSD11, EFCAB7, RAB37, DPM1, DYNLL2, ETNK1, DBX1, TSEN15, PCMT1, SNORD88A, MIR512-1, MIR17HG, SCN8A,
RABGGTB, DDX1, RXFP3, WDR1, LIPA, NFASC, ABLIM2, LHFPL5, GCM2, GHSR, HADHA, FAM138D, UBR5, SQOR, SNORA64, CRIP2, MIR423, IPO13, SNHG29, SNORD76, NOL3, TRMT61A, MYRIP, PRSS45P, CHRNB2,
FBXL16, ANKRD34C, DENND1A, DANCR, ELAC1, RPL26, ARRDC3, KCNK12, IQSEC3, DSCAM, PANX3, CST6, SLC2A4, RHEB, CFAP52, NPPB, MIR17, RBL1, SNORD110, H2AC17, FTL, ARL4C, HTR1A, CXCR4, LOC100630918,
MIR138-1, HNRNPL, SLC8A2, NAT9, ABTB3, H3C1, TRMT5, RABGAP1, POLR2J2, ZNF79, SNORD42B, ATF4, BMF, DPH2, CNTN2, LIMD2, COL23A1, SNORD77, HNRNPA2B1, DPYSL4, SF1, PCDHA9, CENPB, H4C2, LPGAT1,
RPRML, FAM138A, SH2B2, KLHL2, ASCL1, MAPK7, FAM138C, SRRM4, METTL5, OAF, SNORD24, TMEM151A, CELF6, GPRIN1, BTG1, RNASE7, NENF, PACSIN2, MEX3B, KCNH6, MFSD12, TNR, LAMP1, RABGGTA, MX2,
SCGN, NUP62CL, PABPC1L2A, TNKS2, CCT5, USP37, SLC37A2, PADI4, WDR70, VTRNA1-2, GATM, UBC, WASH5P, FAM89A, CARMIL3, SKA3, TRA2B, OPRM1, GID8, PDE1B, AKAIN1, BCKDHA, RPS17, TEKT5, TPK1,
H4C11, ZC3H10, CEP350, SLC38A5, ZC3HC1, LRP11, PAQR9, TMEM240, SCN2A, SWI5, GPR148, RAB8B, NUP107, NEFM, ZNF276, ADGRV1, SYP, SOWAHD, CALM1, SRRD, C11orf87, SUGT1, H3C10, SLC36A4, TRIM71,
MOCS3, GRIN3A, CDK12, SLC39A3, TRIQK, SERPINA10, TTC17
